BL4874 (FBXO11)
Homo sapiens, Harmonizome dataset NURSA Protein Complexes

Set type: protein complex
Association: protein-protein complex associations by identification of protein in complex recovered using IP-MS
Measurement: protein complex by immuno-precipitation followed by mass spectrometry

Genes (359):
NDRG1 TCOF1 RPLP2 SAR1B H2AC8 ANXA2 TPR ILF2 RCN1 RPL14 TOP2A NOP9 GSTA3 HNRNPU RPL27A DDB1 GAPVD1 PRPF40A CC2D2A HSP90B1 TUBB EIF4A2 EXOSC8 SF3B2 CHTOP
BACC1 PDIA3 S100A9 CPSF6 ELOA HSPA4 ILF3 DDX52 RPL35 MAGED2 HNRNPA2B1 RAB33B TRIP13 CDC5L LUC7L3 RPS25 DKC1 SNRPB2 SRGAP1 DHX15 EFTUD2 SRSF7 RACGAP1 GPI HSPA1B
PPIA SNRPG ALDOA YWHAZ PPIB GATAD2B PCBP1 OGT HNRNPR RPLP1 PLOD1 EBNA1BP2 EXOSC10 DDX50 MTCL1 SCAF4 RPL11 CCT6A DDX17 SF3B3 ACTB RFC4 RPS27A RAB1A KDM3B
NEDD8 GTF3C5 PSMC2 SH3BP4 SUPT16H XRCC6 POLR1G DIAPH1 HNRNPM EEF1A1 SNRNP200 POLR1C HSPA9 TOP1MT EXOSC4 SET SH3PXD2B GTF3C4 RPL18P4 KIFC1 HSP90AB1 EIF2S2 H1-3 PRPF19 SNRPE
CAD U2AF2 GAPDH ETS2 HSPA6 WDR36 FOXK2 TUBA3E RFC3 EEF1E1 HNRNPC HNRNPA1 EXOSC9 MYO6 LMNA HSP90AA1 GAR1 TKT RPL15 SNRPA HSPA8 KIF23 KANSL3 PLRG1 HSPA1L
UBTF TAF9 ASH2L H4C16 CUL1 ACTC1 RBM39 CAPG MCRS1 RPL17P39 DHX9 PRPF4 U2AF1 QKI SNRPD2 RPL13A ARFGAP3 AKR7A2 TUBB4B HDAC2 KDM1B PHF20 EPRS1 KAT8 PARP1
RPL24 RPL30 PWP2 KANSL2 DNM2 HCFC2 RUVBL1 HNRNPK POLDIP3 INTS1 RFC5 FEN1 BAP1 TBL3 PTBP1 RPS3A RPS13 DDX3Y SUB1 RPL18 FNBP4 HSPD1 CCT2 HP1BP3 DDX19A
RPS7 KPNA1 RPS19 SEPTIN2 RPS14 PFN1 RBBP4 RBMXL1 RPL4 RPL31 TRAPPC3 H2BC10 ACTL6A RBM28 RPLP0 MTCL2 SETD1B NONO FIP1L1 RPL23A RANGAP1 BCAS2 EXOSC1 TAF6 PRDX6
PCMTD1 RPS9 KPNB1 API5 RPL27 RPS4X HNRNPH3 SLC32A1 FOXK1 PNO1 RBM25 BHLHE40 RPS28 GTF2I RPL29 ADSS1 DEK WDR82 YBX1 DDX21 RBBP5 RPSA LAS1L PDE4DIP DDX5
HNRNPF ENO3 RFC2 MTA2 CNOT11 MAP7 TUBA1B CXXC1 RBM15 ACTR5 DSP MSH2 GTF3C3 PCBP2 TRIM28 TUBB6 RUVBL2 NUMA1 ELOB FBXO11 LONP1 ASXL1 ASXL2 VIRMA BAG2
SRP14 RPL5 RPL10A MRE11 RPL7A MATR3 KIF2C RPL13 SFPQ LASP1 NOP10 RAB14 TOP1 DDX3X SP1 GTF3C2 RAVER1 PCMT1 NOP58 DPY30 ZBTB2 PRDX1 NUCLEOLIN SNRPD3 TOX3
NUDT21 TPI1 HNRNPH2 SKP1 DDX39A DIDO1 SRRM2 KANSL1 TOP2B RPS8 PCNA CCAR1 YWHAE HSPB1 CLTC PUF60 PRPF8 RPS23 BRIX1 RPS18 DNAJB11 RPS16 KHDRBS1 DNAJA1 HCFC1
ANKRD11 VIM SMCHD1 TANC2 HNRNPD RPL7 RAB11A TBL1XR1 SETD1A COPZ1 RPL8 GMNN BOD1L1 MARS1 H1-10 CSTA EIF4A3 RFC1 RPS6 ZNF639 EEF1A2 CCNT1 RPL23 RPL3 RPL19
RPL9 SARNP PGK1 LDHA NTPCR TARDBP HSPA5 RPL22 MDC1 WDR5 RIF1 DYNC1H1 ANXA1 TRRAP PHF8 HDAC1 PRKDC CLIC1 NPM1 CLASP1 NHP2 PPP2CA MKI67 CBX3 TCP1
EXOSC7 ALYREF NACA RPS3 SEPTIN7 RSBN1L TXN RBM14 ENO1
